Relations of Homo sapiens GRM5 in curated interaction databases, through Pathway Commons

GRM5 interacts with ACTN1 (BioGRID) [PMID 17311919]; ADORA2A (BioGRID) [PMID 12189203]; APP (BioGRID) [PMID 30214040]; CALM1 (BioGRID/HPRD) [PMID 9242710, 11953448, 23152621]; CALM2 (BioGRID/HPRD) [PMID 9242710, 11953448, 23152621]; CALM3 (BioGRID/HPRD) [PMID 9242710, 11953448, 23152621]; CDK5 (BioGRID) [PMID 30214040]; CEP104 (IntAct/BioGRID) [PMID 26638075]; EFNB2 (HPRD) [PMID 15745950]; EVC2 (IntAct/BioGRID) [PMID 26638075]; FLNA (HPRD) [PMID 11943148]; FRMPD4 (BioGRID) [PMID 30214040]; GOPC (BioGRID) [PMID 31073978]; GPRASP1 (HPRD) [PMID 15452121]; GRIN1 (BioGRID) [PMID 30214040]; GRIN2A (BioGRID) [PMID 30214040]; HOMER1 (BioGRID/HPRD) [PMID 9069287, 11418862]; HOMER3 (BIND/HPRD) [PMID 9808458]; NCDN (BioGRID) [PMID 30214040]; NECAB2 (IntAct) [PMID 19694902]; PRKCA (BioGRID/HPRD) [PMID 9242710, 23152621]; PRKCB (HPRD) [PMID 15894802]; PRKCD (IntAct/BioGRID/HPRD) [PMID 15894802, 25241761]; PRKCE (HPRD) [PMID 15894802]; PRKCG (HPRD) [PMID 15894802].
GRM5 interacts with PRKCQ (HPRD) [PMID 15894802]; PRKCZ (IntAct/BioGRID/HPRD) [PMID 15894802, 25241761]; PRNP (BioGRID) [PMID 25148681]; RGS12 (HPRD) [PMID 9651375]; RGS4 (BioGRID) [PMID 30214040]; SIAH1 (BioGRID) [PMID 23152621]; TAMALIN (BioGRID/HPRD) [PMID 11850456, 30214040].